GO term: L-gulonolactone oxidase activity
Species: Mus musculus
Database: Gene Ontology annotations
Description: Catalysis of the reaction: L-gulono-1,4-lactone + O2 = L-xylo-hex-3-ulonolactone + H2O2.
Identifier: GO:0050105
Parent terms: is a oxidoreductase activity, acting on the CH-OH group of donors, oxygen as acceptor
Aspect: molecular function
Evidence codes: IBA biological aspect of ancestor; IDA direct assay; IEA electronic annotation; IMP mutant phenotype; ISO sequence orthology

Genes annotated directly (1):
- Gulo (gulonolactone (L-) oxidase): enables, IDA (part of biosynthetic process; has output L-ascorbate) PMID:10606751; IMP (part of biosynthetic process; has output L-ascorbate) PMID:10606751; IDA PMID:14962674; IMP PMID:20410296; 3 more
